Relations of Homo sapiens SNORA74A in curated interaction databases, through Pathway Commons

SNORA74A interacts with NAF1 (BioGRID) [PMID 16601202]; SHMT2 (BioGRID) [PMID 22658674]; SIRT7 (BioGRID) [PMID 26867678].